Organism: Mus musculus
Source: Enrichr library ENCODE TF ChIP-seq 2015
Set type: target genes near binding peaks of a transcription factor in ChIP experiments
Resource: http://genome.ucsc.edu/ENCODE/downloads.html

Genes (2103):
0610009L18Rik, 0610040F04Rik, 1110002L01Rik, 1110059E24Rik, 1500015A07Rik, 1600014C23Rik, 1600020E01Rik, 1700001L05Rik, 1700065D16Rik, 1700084E18Rik, 1700105P06Rik, 1700113A16Rik, 1810014B01Rik, 2200002J24Rik, 2210016L21Rik, 2210408F21Rik, 2210408I21Rik, 2310010J17Rik, 2310022A10Rik, 2310022B05Rik, 2700049A03Rik, 2810408I11Rik, 2900005J15Rik, 2900009J06Rik, 2900041M22Rik,
2900060B14Rik, 3000002C10Rik, 3110009E18Rik, 3110045C21Rik, 3300005D01Rik, 3830408C21Rik, 4732471J01Rik, 4833418N02Rik, 4930413G21Rik, 4930440C22Rik, 4930467K11Rik, 4930474N09Rik, 4930507D05Rik, 4930509K18Rik, 4930515G01Rik, 4930524C18Rik, 4930528A17Rik, 4930583K01Rik, 4930593A02Rik, 4931402G19Rik, 4931440J10Rik, 4933405L10Rik, 5730420D15Rik, 6030498E09Rik, 6230400D17Rik,
6430548M08Rik, 8430429K09Rik, 9130401M01Rik, 9330020H09Rik, 9430038I01Rik, 9430083A17Rik, 9530052E02Rik, A430005L14Rik, A930007I19Rik, A930015D03Rik, A930024E05Rik, AA465934, Aars1, Aars2, Aatf, Abca3, Abcb6, Abcc10, Abcf1, Abcg4, Abhd10, Abhd11, Abhd17b, Ablim3, Abo,
Abracl, Acaa2, Acap2, Acat1, Acbd7, Acd, Ache, Acot2, Acot6, Acox1, Acsf2, Actg1, Actn1, Acy1, Adam10, Adar, Adck1, Adh1, Adhfe1, Adi1, Adipor1, Adissp, Adnp, Adnp2, Aff4,
Afg1l, Agt, Agtrap, Ahcyl2, AI413582, AI450353, AI462493, AI846148, Aimp2, Aip, Ak7, Ak8, Akap10, Akap11, Akap8l, Akip1, Akr1b1, Akr7a5, Akt1s1, Aldh1l2, Aldh2, Aldh3a2, Aldh6a1, Aldh9a1, Alg1,
Alkbh7, Amdhd2, Ammecr1l, Anapc13, Ankfy1, Ankhd1, Ankrd10, Ankrd12, Ankrd13a, Ankrd16, Anln, Anxa5, Anxa6, Ap1g1, Ap1s2, Ap2m1, Ap3d1, Ap4m1, Ap5z1, Apex1, Apobr, Apoo, Apoo-ps, Aqp8, Arap1,
Arf6, Arfgap3, Arfgef2, Arhgap1, Arhgap12, Arhgap15, Arhgap25, Arhgap35, Arhgap45, Arl15, Arl2, Arl3, Arl5b, Arl5c, Arl8b, Armc1, Armc9, Armcx2, Armcx3, Arpc5, Arrb2, Arsa, Arsg, Aspscr1, Asxl2,
Atf1, Atf2, Atf4, Atf6b, Atf7ip, Atg10, Atg14, Atg2b, Atg3, Atg5, Atic, Atl2, Atm, Atosa, Atosb, Atp13a3, Atp2b1, Atp5f1a, Atp5if1, Atp5mc1, Atp5mg, Atp5pb, Atp6ap1, Atp6ap2, Atp6v0b,
Atp6v0c, Atp6v0c-ps2, Atp6v0d1, Atp6v0e, Atp6v1a, Atp6v1b2, Atp6v1c1, Atp6v1d, Atp6v1e1, Atp6v1f, Atp6v1g1, Atp6v1h, Atp7a, Atpaf2, Atraid, Atxn2, Atxn3, Avl9, Avpi1, AW011738, AW549877, AY074887, B230217O12Rik, B3galt6, B3gat3,
B3gnt2, B3gnt9, B930059L03Rik, B9d1, Babam2, Bacc1, Bach1, Bag4, Batf, Bax, Bbc3, Bbs9, BC004004, BC017158, BC024978, BC027231, BC029214, BC030867, BC033916, BC048403, BC048671, BC068281, Bcar1, Bcas2, Bcas3,
Bccip, Bcdin3d, Bcl7c, Bcl9, Bcorl1, Bcs1l, Bex3, Bhlha15, Bhlhe40, Bid, Blnk, Bloc1s1, Bloc1s3, Bmi1, Bmp2k, Bmpr2, Bnip1, Bnip3l, Bnipl, Bptf, Brat1, Brd2, Brdt, Brf2, Brpf3,
Bsg, Btbd7, Btbd8, Btf3l4, C030006K11Rik, C030034I22Rik, C030037D09Rik, C130036L24Rik, C3, C330013E15Rik, C87436, Cacna1f, Cacul1, Cahm, Calr, Camkk1, Camkmt, Camta1, Canx, Capn10, Capn7, Casc3, Catsperd, Cbarp, Cbfa2t3,
Cbs, Cbx6, Cbx8, Cc2d1b, Ccar1, Ccdc120, Ccdc126, Ccdc167, Ccdc202, Ccdc22, Ccdc43, Ccdc61, Ccdc85b, Ccdc9, Ccm2, Ccnh, Ccnt1, Ccnt2, Ccnyl1, Cd151, Cd164, Cd46, Cd7, Cdip1, Cdk20,
Cdk4, Cdk7, Cdkn2c, Cdkn3, Cebpz, Cenpc1, Cenpp, Cenpq, Cep120, Cep162, Cep164, Cep290, Cep43, Cep57, Cep63, Cep83, Cep83os, Cep95, Cercam, Cerk, Cetn3, Cfap20, Cfap53, Cfap57, Cfap97d2,
Cfdp1, Cfl1, Cfl2, Cgn, Chac1, Chaf1a, Chaf1b, Chchd1, Chchd3, Chek2, Chit1, Chm, Chpf2, Chsy1, Ciao1, Ciart, Cib1, Cimap3, Cipc, Cisd2, Cited4, Clcn2, Clcn5, Clcn6, Clcn7,
Clec10a, Clk2, Clmb, Cln3, Cln5, Cln6, Clns1a, Clpp, Clta, Cltc, Cluh, Clybl, Cmip, Cmtr1, Cnbd2, Cndp2, Cnnm2, Cnot4, Cnppd1, Cnpy2, Cnpy3, Cntd1, Coa3, Coa7, Cog2,
Colgalt1, Commd10, Commd3, Commd4, Commd8, Commd9, Comtd1, Coprs, Cops7a, Copz1, Coq10b, Coq4, Coq8a, Coro1b, Coro7, Cotl1, Cox5a, Coxfa4l2, Cpeb2, Cpeb4, Cpt1a, Cptp, Crat, Crebrf, Creg1,
Crisp2, Crk, Crlf2, Crlf3, Csf2, Csgalnact2, Csnk1g1, Csnk1g2, Cstb, Ctdp1, Scp2, Ctnna3, Ctnnbl1, Ctns, Ctsa, Ctsb, Ctsd, Ctsl, Ctxn1, Cuedc2, Cul3, Cul4a, Cul4b, Cul5, Cuta,
Cwc25, Cwc27, Cwf19l2, Cyba, Cyp20a1, Cyp27a1, Cyp4f17, Cyp4f41-ps, Cyth3, D030028A08Rik, D8Ertd738e, D930015M05Rik, Dact3, Dapk3, Dazap2, Dbf4, Dbi, Dbnl, Dbp, Dcaf11, Dcaf13, Dcaf4, Dcaf7, Dcph1, Dctn2,
Dctn4, Dcun1d1, Ddias, Ddit3, Ddt, Ddx11, Ddx19b, Ddx39a, Ddx39b, Ddx3x, Ddx5, Ddx55, Defb19, Dennd6a, Depdc1a, Depdc1b, Depdc7, Derl1, Derl2, Derl3, Dgkd, Dhps, Dhtkd1, Dhx29, Dhx35,
Dhx40, Dip2b, Dleu2, Dlg1, Dmac2, Dmac2l, Dnaaf1, Dnaaf19, Dnaja3, Dnajb11, Dnajb9, Dnajc12, Dnajc13, Dnajc16, Dnajc18, Dnajc3, Dnajc8, Dnase2a, Dnpep, Dnph1, Dock2, Dohh, Dok4, Dolk, Dot1l,
Gpt, Dpagt1, Dph1, Dph2, Dph3, Dpm2, Dpp7, Dpp8, Dqx1, Drc3, Dsn1, Dthd1, Dtwd2, Dtx3, Dtx3l, Dtymk, Dusp1, Dusp12, Dusp19, Dusp3, Dusp7, Dvl2, Dxz4, Dym, Dync1h1, Dynlt2b,
Dynlt5, Dyrk1a, E130304I02Rik, E130317F20Rik, E2f1, E2f6, E330020D12Rik, Eaf2, Ears2, Ebna1bp2, Eci1, Ecsit, Edem1, Eef2, Eftud2, Egln2, Egln3, Egr2, Ehhadh, Ehmt2, Eif1, Eif1b, Eif2s1, Eif2s2, Eif3a,
Eif3f, Eif3k, Eif4a1, Eif4b, Eif4e, Eif4ebp2, Eif4enif1, Eif4g1, Eif4h, Eif5a, Eif5a2, Eif5b, Elovl5, Eme1, Eme2, Eml4, Emsy, Enkd1, Eno2, Enoph1, Enox2, Enpp5, Entpd8, Epb41, Epg5,
Erbin, Ercc6l, Erv3, Espl1, Esrp2, Exo5, Exoc1, Exosc1, Extl2, Ezr, F420014N23Rik, F5, Fadd, Fads1, Faf1, Fahd1, Fam107b, Fam117a, Fam162a, Fam168b, Fam174c, Fam221b, Fam241b, Fam50a, Fam53a,
Fam76a, Fam91a1, Fanca, Fancb, Fancf, Farp2, Fasn, Fbh1, Fbl, Fbxl17, Fbxl2, Fbxl22, Fbxl5, Fbxo10, Fbxo22, Fbxo25, Fbxo33, Fbxo5, Fbxo7, Fbxw4, Fcho2, Fdps, Fdx2, Fen1, Ferry3,
Fgd3, Fgfbp3, Fgfrl1, Fig4, Firre, Fkbp11, Fkbp5, Flcn, Flii, Fmr1, Fmr1os, Fn3k, Fnbp1, Fnip1, Fnip2, Foxk2, Foxm1, Foxo6, Foxp4, Foxred2, Fscn3, Fubp3, Fuca2, Fxyd5, G6pc3,
Gaa, Gabarap, Gadd45b, Gadd45g, Galk1, Galns, Galr3, Gapdh, Garem1, Gata3un, Gatb, Gba1, Gcat, Gcc2, Gcsh, Gdf3, Gdf9, Gdpgp1, Get3, Get4, Gfod2, Gga2, Ggnbp1, Galt, Gid4,
Gigyf2, Gipc1, Git2, Gk, Gla, Glb1, Glmn, Glmp, Glo1, Glrx2, Gls, Glyr1, Gm10432, Gm10516, Gm10649, Gm11696, Gm12191, Gm14379, Gm15408, Gm15787, Gm16062, Gm16796, Gm16853, Gm16894, Gm17751,
Gm17801, Gm19466, Gm1976, Gm20324, Gm20605, Gm2093, Gm3086, Gm3230, Gm4285, Gm5420, Gm6578, Gm6644, Gm6793, Gmfb, Gna13, Gnai2, Gnb2, Gnb4, Gnl3, Gnl3l, Gnpda1, Gnptg, Gns, Golga2, Golga3,
Golga7b, Golgb1, Gorasp1, Got1, Got2, Gp1ba, Gpatch11, Gpatch3, Gpr132, Gpr146, Gps2, Gpsm2, Gpx1, Gpx8, Grn, Grpel2, Gskip, Gstt2, Gtf2a1, Gtf2f1, Gtf2h1, Gtf2h5, Gtf2ird1, Gtf2ird2, Gtf3a,
Gusb, Gyg1, H2-DMa, H2ac19, H2az1, H3c14, Hacd3, Hacl2, Hagh, Hapstr1, Haspin, Hbb-bh1, Hbq1a, Hbq1b, Hcfc1r1, Hcfc2, Hcls1, Hdac5, Hdac7, Hdgf, Hdlbp, Heatr5b, Hebp1, Hdc, Hectd3,
Helq, Herc1, Herpud2, Hes2, Hexa, Hexd, Hif1a, Hivep1, Hmgcl, Hmgn1, Hmgn2, Hmox1, Hnrnpa3, Hnrnpd, Hnrnpdl, Hnrnph2, Hnrnph3, Hnrnpk, Hnrnpm, Hoga1, Homez, Hook2, Hoxc10, Hoxc4, Hoxc6,
Hps1, Hps3, Hps5, Hrh4, Hs1bp3, Hs2st1, Hsbp1, Hscb, Hsd17b7, Hsdl1, Hsf2, Hspbap1, Hypk, Icam4, Idh1, Idi1, Idua, Ier3ip1, Ier5, Ifi27, Ift88, Igf1r, Igf2r, Il18, Il1r1,
Il1r2, Il3ra, Il6ra, Ilf3, Immt, Imp4, Inf2, Insig1, Ints11, Ints6, Ints6l, Intu, Ip6k1, Ipo7, Irak1bp1, Irak4, Irf9, Irgm1, Irs2, Itpk1, Jmy, Jtb, Kank2, Kansl1, Kansl1l,
Kantr, Kat14, Kat5, Kat6a, Kat7, Kbtbd2, Kbtbd4, Kcne3, Elk1, Kcnn1, Kctd5, Kdm2b, Kdm3a, Kdm4b, Kdm6a, Kdsr, Khdrbs1, Khk, Khsrp, Kidins220, Kif20b, Kif5b, Kifc5b, Klc4, Klf10,
Klf11, Klf3, Klf5, Klf6, Klhl22, Klhl24, Klhl28, Kmt5b, Kptn, Krtcap2, L2hgdh, Lactb2, Lama5, Lamp1, Lamp2, Lamtor1, Lamtor3, Lamtor4, Lamtor5, Lap3, Laptm4a, Larp1, Lats2, Lcorl, Ldah,
Ldb1, Ldha, Ldlrad3, Lemd2, Lgmn, Lig3, Lin52, Lin54, Lipe, Lipn, Lmbr1l, Lmbrd1, Lmln, Lmnb1, Lmtk2, Lockd, Lonp1, Lonrf1, Lpin2, Lrch4, Lrfn4, Lrig2, Lrmda, Lrp12, Lrpap1,
Lrpprc, Lrrc1, Lrrc3, Lrrc39, Lrrc58, Lrrc59, Lrrc8a, Lsm4, Lst1, Ltap1, Ly6g6f, Ly96, Lypla1, Lyplal1, Lztfl1, Lzts2, Mafg, Mafk, Magt1, Man2b1, Man2c1, Manbal, Manf, Map1lc3b, Map2k1,
Map2k2, Map2k3os, Map4k1, Map4k3, Mapda, Mapk3, Mapk8, Mapkap1, Mapkapk3, Mapre1, Mapre2, MARC2, Marchf8, Marf1, Mas1, Matr3, Max, Pcm1, Mbd2, Mbd5, Mbd6, Mboat1, Mbtd1, Mc1r, Mccc1,
Mccc1os, Mccc2, Mcfd2, Mcm2, Mcm7, Mcmbp, Mcoln1, Mcrip1, Mcrip2, Mdn1, Med11, Med13, Med13l, Med28, Mef2a, Megf9, Mepce, Metap1, Metap1d, Metrn, Mettl27, Mettl3, Mettl5, Mex3c, Mex3d,
Mff, Mfsd1, Mfsd11, Mia2, Micos13, Micu1, Mid2, Mief1, Mief2, Mien1, Mill2, Mindy2, Mindy3, Mir148a, Mir1893, Mir1894, Mir1904, Mir1931, Mir1956, MIR1965, Mir1981, Mir223hg, Mir22hg, Mir3100, Mir320,
Mir345, Mir484, Mir5100, Mir707, Mir762, Mirlet7i, Mix23, Mknk1, Mlf1, Mllt1, Mllt10, Mllt3, Mlx, Mlxip, Atr, Mmut, Mob1b, Mgat1, Mogs, Morc2a, Mospd1, Mospd2, Mpi, Mpnd, Mpp2,
Mpv17, Mrgprd, Mrgpre, Mrgprf, Mrm1, Mrpl2, Mrpl23, Mrpl27, Mrpl34, Mrpl36, Mrpl41, Mrps18a, Mrps18b, Mrps18c, Mrps34, Mrrf, Mms19, Msi2, Msto1, Mt1, Mt2, Mta1, Mtch1, Psap, Mtch2, Mtdh,
Mterf3, Mtfp1, Mtg1, Mthfd1, Mthfr, Mtif3, Mtmr14, Mtmr2, Mtrex, Mtss2, Mttp, Mul1, Mus81, Mutyh, Mxd4, Mxi1, Mybbp1a, Mydgf, Myl12a, Myo19, Myo9a, Naa30, Naa40, Naa50, Nacc1,
Naga, Nagk, Naglu, Nagpa, Nanp, Napa, Napepld, Narf, Nat10, NAT6, Nat8f1, Natd1, Nckipsd, Ndel1, Ndfip1, Ndrg3, Ndufa7, Ndufaf6, Ndufaf7, Ndufb2, Ndufs3, Ndufs7, Neat1, Nek2, Nelfcd,
Neu1, Neurl2, Neurl3, Nfatc3, Nfkbib, Nfkbie, Nfx1, Nhej1, Nipbl, Nit1, Nln, Nme1, Nme2, Nme4, Nme6, Nmnat3, Nmt2, Nnt, Nol11, Nol6, Nol8, Nolc1, Nom1, Nop2, Npat,
Npcd, Nptn, Nr1d1, Nr1h4, Nr3c2, Tec, Nr5a2, Nr6a1, Nrarp, Nrbf2, Nrdc, Nrros, Nrtn, Nsd2, Nsmce1, Nsmce2, Nsun6, Nt5dc3, Ntmt1, Ntn3, Nuak2, Nucleolin, Nudcd3, Nudt5, Nudt9,
Nup188, Nup37, Nup50, Nup54, Nup93, Lnpk, Oas2, Odad3, Odf2, Ogdhl, Ogfod2, Ogfod3, Or1e1, Or5ac25, Or8g2, Or8k35, Orai2, Orai3, Orc4, Orc6, Osbp2, Osbpl1a, Osbpl2, Osbpl8, Oser1,
Osgep, Ostm1, Otos, Otud1, Otud3, Oxnad1, Oxt, P2rx4, P2rx7, Pa2g4, Pafah1b2, Paics, Pak1ip1, Pank3, Paqr9, Pard6a, Pard6b, Parm1, Parp11, Parp2, Parp6, Patl1, Pax9, Pbdc1, Pbld2,
Pbrm1, Pbxip1, Pcbp1, Pced1a, Pcgf2, Pcid2, Pcx, Pdcd2, Pdcd2l, Pdcd6ip, Pde4a, Pdha1, Pdia2, Pdk2, Pdlim2, Pdlim5, Pdp2, Pdxdc1, Pdxk, Pecr, Pelp1, Pepd, Per1, Pes1, Pet117,
Pex10, Pex6, Pfdn2, Pfkm, Pfn1, Pgap4, Pgpep1, Pgrmc2, Phb1, Phc3, Phf20, Phf20l1, Phlda2, Phospho1, Pi4k2a, Pi4ka, Pias2, Pias4, Picalm, Pigp, Pigq, Pigw, Pikfyve, Pip4k2c, Pip4p1,
Pip5k1a, Pisd-ps2, Pitrm1, Pitx3, Pkn1, Pkn2, Pknox1, Pla2g12a, Pla2g4a, Pla2g6, Platr4, Plaur, Plbd2, Plcg2, Pld3, Pld6, Plekha8, Plekhb1, Plekhh3, Plekho1, Plin2, Pln, Plpp7, Plscr3, Pltp,
Pmf1, Pmm2, Pms2, Pnisr, Pnpla7, Pnpo, Pnrc1, Poglut1, Polb, Pold4, Poldip2, Polh, Polr1g, Polr2a, Polr2g, Polr2h, Polr3a, Polr3c, Polr3d, Pom121, Pomp, Pop1, Pop7, Ppa1, Ppat,
Ppcs, Ppib, Ppif, Ppil1, Ppp1r14b, Ppp1r27, Ppp2r5c, Ppp3r1, Ppp4r1l-ps, Ppp4r3b, Pprc1, Ppt1, Prcp, Prdm4, Prdx4, Prelid1, Prelid3a, Prepl, Prkag2, Prkar2b, Prkcd, Prkcsh, Prmt2ip, Prmt3, Prorsd1,
Prpf3, Prpf39, Prpf40b, Prrc2c, Prss41, Cap1, Prxl2a, Psen1, Psen2, Psma4, Psmb1, Psmb10, Psmb3, Psmb9, Psmd11, Psmd9, Psme3, Psme3ip1, Ptbp1, Ptdss1, Pten, Ptges2, Ptp4a2, Ptpa, Ptpdc1,
Ptpn23, Ptprs, Pus1, Pus7l, Pxt1, Pycr2, Pycr3, Pyroxd1, Pyurf, Qdpr, Qki, Qsox2, Qtgal, Qtrt1, Rab10os, Rab11b, Rab11fip1, Rab11fip3, Rab20, Rab21, Rab22a, Rab24, Rab31, Rab3gap2, Rab3il1,
Rab40c, Rab5a, Rabep1, Rabgap1, Rabgef1, Rabggta, Rabl3, Rad50, Rad51ap1, Rad51b, Rad9a, Rad9b, Ralb, Ralbp1, Ralgds, Ran, Ranbp2, Rapgef3, Rara, Rbbp4, Rbbp6, Rbfa, Rbm15, Rbm15b, Rbm18,
Rbm19, Rbm3, Rbm3os, Rbm48, Rbm4b, Rc3h1, Rc3h2, Rcan1, Rcan3, Rcbtb1, Rchy1, Rdm1, Rec114, Relb, Renbp, Retreg2, Rfesd, Rgcc, Rgs14, Rheb, Rhebl1, Rhno1, Rhot2, Ric1, Rida,
Rint1, Riok2, Ripk3, Ripor3, Rit1, Rmc1, Rmi1, Rmnd1, Rmnd5b, Rnaseh2b, Rnasek, Rnasel, Rnf10, Rnf115, Rnf146, Rnf17, Rnf181, Rnf185, Rnf19b, Rnf227, Rnft2, Rnh1, Rpa1, Rpap2, Rpl11,
Rpl13a, Rpl19, Rpl23, Rpl30, Rpl34, Rpl34-ps1, Rpl35, Rplp1, Rpp21, Rpp38, Rpph1, Rprl3, Rps11, Rps28, Rps6ka2, Rpusd2, Rpusd4, Rragc, Rreb1, Rrn3, Rrp7a, Rsl24d1, Rspry1, Rsu1, Rtf2,
Rubcn, Rufy1, Runx1, Runx3, Rusc2, Rxylt1, S100a6, Sack1g, Sae1, Sapcd2, Sar1a, Sars1, Saysd1, Sbno1, Sc5d, Scaf1, Scaf8, Scamp3, Scand1, Scap, Scaper, Scarb2, Scarna17, Scarna2, Scly,
Scyl1, Sdad1, Sde2, Sdf4, Sec11c, Sec23ip, Sec24a, Sec61a2, Sec62, Seh1l, Selenbp1, Selenof, Selenoh, Selenok, Selenos, Selenow, Selplg, Sema4b, Sema6b, Senp8, Sephs2, Septin2, Serac1, Serf2, Serinc4,
Set, Sfmbt1, Sfxn2, Sgms1os1, Sgo1, Sgsh, Sgta, Sgtb, Sh2d5, Sh3pxd2b, Shf, Shfl, Shmt1, Shpk, Siah2, Sidt2, Siglech, Sik3, Sir2l1, Sirt1, Sirt2, Skap2, Slc10a3, Slc10a5, Slc12a7,
Slc16a1, Slc16a13, Slc16a6, Slc17a5, Slc17a9, Slc18a1, Slc1a5, Slc20a1, Slc22a21, Slc25a13, Slc25a14, Slc25a22, Slc25a29, Slc25a32, Slc25a33, Slc25a36, Slc25a40, Slc25a44, Slc25a46, Slc25a51, Slc26a11, Slc26a2, Slc30a5, Slc30a7, Slc33a1,
Slc33a2, Slc35a5, Slc35b1, Slc35b2, Slc35b4, Slc35d1, Slc35e3, Slc35e4, Slc35f6, Slc35h1, Slc36a1, Slc37a3, Slc38a7, Slc39a11, Slc39a8, Slc43a1, Slc46a1, Slc49a4, Slc51a, Slc52a3, Slc5a6, Slc60a2-ps2, Slc61a1, Slc66a1, Slc68a1,
Slf1, Slf2, Slmap, Smad2, Smad6, Smad7, Smarcd2, Smc3, Smcr8, Smdt1, Smg1, Smg6, Smim1, Smim20, Smim38, Smndc1, Smyd4, Snai1, Snap29, Snapc5, Snhg15, Snhg16, Snip1, Snn, Snora20,
Snora21, Snora23, Snord104, Snord12, Snord45b, Snrnp25, Snrpa, Snrpb, Snx10, Snx12, Snx13, Snx15, Snx16, Snx18, Snx2, Snx20, Snx32, Snx8, Socs2, Socs5, Sord, Spaca9, Spcs2, Spg11, Spg21,
Sphk1, Spns1, Sppl3, Spred1, Spring1, Sprr2e, Spryd4, Spryd7, Srd5a3, Srek1ip1, Srfbp1, Srm, Srp68, Srr, Srsf2, Srsf3, Srsf9, Ssr1, St13, St3gal1, St3gal5, St6galnac3, Stap1, Stard4, Stat3,
Stc2, Steep1, Stil, Stk17b, Stk38, Stk4, Stk40, Stmn1, Stom, Strn, Stt3a, Stt3b, Stub1, Stx4a, Stx6, Stxbp1, Stxbp5, Sub1, Sugt1, Sumf1, Sumo3, Supt16, Supt3, Supv3l1, Surf1,
Surf2, Suv39h1, Suv39h2, Suz12, Swap70, Swi5, Swsap1, Syce2, Syngr1, Synj1, Synrg, Syt14, T2, Tada1, Taf12, Taf1c, Taf4b, Taf6l, Taf8, Tamm41, Tap1, Tapbp, Tars1, Tas2r124, Tasp1,
Tbc1d13, Tbc1d15, Tbc1d17, Tbc1d20, Tbc1d24, Tbc1d25, Tbc1d5, Tbccd1, Tbcel, Tbk1, Tbl1xr1, Tbl2, Tcea2, Tceal8, Tceal9, Tcerg1, Tcn2, Tdg, Tdg-ps2, Tdrd9, Tdrp, Tedc2, Tef, Ten1, Tesk2,
Tet2, Tex10, Tex2, Tex264, Tfap4, Tfeb, Thap6, Thoc6, Thrap3, Thumpd2, Thumpd3, Ticam1, Tigd2, Timm29, Timm44, Timm8a1, Timm9, Tle6, Tlr6, Tm7sf3, Tma16, Tmc6, Tmc8, Tmcc1, Tmcc3,
Tmco4, Tmed10, Tmed2, Tmem11, Tmem126a, Tmem126b, Tmem127, Tmem131, Tmem134, Tmem140, Tmem147, Tmem14c, Tmem169, Tmem185b, Tmem186, Tmem19, Tmem192, Tmem250, Tmem256, Tmem258, Tmem40, Tmem82, Tmem86a, Tmem8b, Tmem9,
Tmem97, Tmf1, Tmod4, Tmppe, Tmub1, Tnfaip3, Tnfaip8l2, Tnk2, Tnpo1, Tnpo2, Tnrc6c, Toe1, Togaram1, Tom1, Tom1l1, Tom1l2, Tomm34, Tomm6os, Tomt, Top1mt, Top3a, Topors, Tpcn2, Tpi1, Tpp1,
Tpp2, Tprkb, Tpst2, Tpt1, Traf2, Trappc2l, Trappc6a, Trappc8, Treml2, Trim12c, Trim16, Trim25, Trim37, Trim45, Trim46, Trim65, Triobp, Trip4, Trir, Trmo, Trmt1, Trmt10a, Trp53, Trp53inp1, Trpm7,
Trub2, Tsc1, Tsen54, Tspo2, Tspoap1, Tspyl1, Tsr2, Tsr3, Ttk, Ttc21a, Ttc3, Ttc7, Ttll11, Ttll5, Tubb3, Tubb5, Tug1, Tulp4, Tvp23b, Txlna, Txlng, Txndc9, Tyms, Tzmp1, U2af1l4,
U2af2, U2surp, Uap1, Uap1l1, Ubald1, Ubap2, Ubap2l, Ube2b, Ube2d-ps, Ube2f, Ube2i, Ube2q1, Ube4b, Ubfd1, Ubn1, Ubtd1, Ubxn1, Ubxn4, Ubxn6, Ufsp1, Unc93b1, Upf1, Uqcc2, Uqcc5, Uqcc6,
Uqcrq, Urgcp, Urod, Uros, Usf2, Uso1, Usp27x, Usp28, Usp31, Usp32, Usp36, Usp38, Usp9x, Utp14a, Utp18, Utp20, Uty, Uvrag, Vac14, Vapa, Vdac2, Vegfb, Vgf, Vma12, Vma21,
Vma22, Vmn2r102, Vmn2r77, Vps11, Vps16, Vps18, Vps26a, Vps26c, Vps33a, Vps35, Vps35l, Vps37b, Vps37c, Vps41, Vps4a, Blm, Vps50, Vps8, Wars2, Washc1, Washc2, Washc4, Washc5, Wbp2, Wdfy1, Wdr19,
Wdr4, Wdr62, Wdr7, Wdr77, Wdr81, Wdsub1, Wee1, Wipf2, Wipi1, Wrap53, Wsb1, Wsb2, Wwp2, Xkr9, Xpnpep1, Xpnpep3, Xpo5, Xpot, Xrn2, Xrra1, Xtbd1, Xylb, Yaf2, Ybx1, Ybx2,
Yeats4, Yipf2, Yod1, Ypel2, Ypel5, Ythdf1, Ywhab, Zbed6, Zbtb1, Zbtb11os1, Zbtb12, Zbtb18, Zbtb2, Zbtb21, Zbtb22, Zbtb24, Zbtb25, Zbtb26, Zbtb40, Zbtb8os, Zc2hc1c, Zc3h11a, Zc3h13, Zc3h15, Zcchc7,
Zdhhc1, Zfhx2, Zfp207, Pex1, Zfp292, Zfp317, Zfp318, Zfp367, Zfp408, Zfp414, Zfp455, Zfp472, Zfp507, Zfp512, Zfp526, Zfp566, Zfp59, Zfp593, Zfp599, Zfp609, Zfp62, Zfp655, Zfp696, Zfp729a, Zfp747,
Zfp747l1, Zfp758, Zfp764, Zfp865, Zfp871, Zfp933, Zfp942, Zfp943, Zfp944, Zfp953, Zfp974, Zfp994, Zfr, Zfr2, Zfyve26, Zmym3, Zmynd12, Znrf1, Znrf2, Znrf3, Zpbp, Zranb2, Zswim4, Zyx, Zzz3

Set: USF2 MEL cell line mm9
